Organism: Homo sapiens
Source: ChEA3 tissue library, circulatory
Content: genes co-expressed with the factor in samples of this tissue

Co-expressed genes (300):
NLRP9, ENDOU, ATP2B3, SRMS, NPHS2, FUT7, IFNA22P, AMH, NXF5, GAL3ST1, RP11-2C24.5, PATL1, RP11-55J15.2, PRM3, SMTNL1, CDC42EP1, SLC8A2, RSPH4A, BTC, FAM194C, TEKT1, HSD17B3, TRIM14, USP36, SQSTM1,
RNASE13, MIA-RAB4B, ACR, REM2, TOMM22P5, LLNLR-304A6.2, EPHA8, C16orf96, AC068134.10, NEURL3, SLC6A13, OR7E115P, ATF4, GJB5, FNDC8, MC5R, IFIT1, SP110, NLGN3, FBXO39, DRC11L, OASL, RNF114, LY6G6C, HERC5,
SNAPC1, OR2K2, IFIT3, CMPK2, ZNF296, EPSTI1, RSAD2, MX2, ABCB11, AOC2, RP11-112L18.1, MX1, GJB4, SP6, PRR22, CFAP144P1, SCP2D1, GPATCH1, ISG15, RP11-169D4.4, PNPT1, DDN, RP11-113K21.3, BNIP3P11, RP11-203P23.2,
CEACAM20, IFIT5, RP11-195E2.1, AC016831.6, UNC5CL, ARL14, MATN1, RP11-462B18.3, C7orf57, PRR35, HSD3B2, FAM86B2, SLC12A7, RP4-641G12.3, CLASRP, USP18, OGFR, RRH, CCNB3, EN2, RP1-102E24.6, HELZ2, IFI6, NSUN2, HLA-DOB,
SLC3A2, TECTA, RP6-24A23.6, LRIT3, PABPC1L2B, ZNF385A, PPAN-P2RY11, RP11-460E7.8, OAS3, SYCE2, FAR2P4, YY1AP1, LHX3, IFIH1, OR7C2, STX1A, LY6E, DHX37, RIGI, SLC25A28, IFIT2, TRMT61A, GDF15, KCMF1, NHLH1,
ARTN, PTBP1, HERC6, SLC10A5, RP11-564D11.3, RRN3, POLR3C, RASSF1, IRF7, SURF6, IFITM1, SPATA32, OAS2, RP11-476C8.2, CLDN6, ERN1, RP11-1319K7.1, RP11-195E2.2, GNAT1, FAM186B, PYY2, AMIGO3, NOP2, ETV7, MYBBP1A,
DASS-161H22.6, TMEM202, NPBWR1, AFF3, CMTR1, DCLRE1CP1, TSPO2, OLIG2, SLC6A19, EPHA2, HPX, ZC3H3, SAMHD1, TWNK, SPEM2, SHFL, FCF1P2, SLC15A3, ATXN1L, GMEB2, RNF183, RTP4, OAS1, RP11-670E13.3, DKC1,
FAM86B1, BRD2, ATE1OSP, H1-0, RP11-466G12.3, AC079325.5, PISD, ZNF335, ZRSR2P1, HSPA9, KCNH8, COA7, PRSS3P4, BNIP5, YRDC, PUS1, UBIAD1, FOSL1, RDH12, DTX3L, CYP21A1P, RP11-362M19.1, RELB, N4BP1, GUCA1B,
DDX60L, VN1R5, GPR142, SUPT5H, GNG3, CRIPTOP7, GNG13, DDX51, PPRC1, RP11-126O22.8, SPATA8, ZNF316, TFE3, CHD5, OR4D1, CNKSR1, DDX31, CPLX3, RRP12, FOXA3, TLR9, ZNF777, GALR2, CCDC9, RP11-126O22.10,
TDRD7, SF1, OTOP2, DNAJC11, CTRB2, RP11-6L6.2, RP11-287D1.3, RBPJL, CHRFAM7A, SLC5A11, FNDC7, ANKLE2, ANO7L1, IRF5, KRT10-AS1, UTP4, APC2, RP11-108F13.2, NFKBIB, GABRR2, PLD6, PPP1R15A, CYP27B1, SAP130, SUPT6H,
RNPS1, RBCK1, PRSS51, FAM166AP5, FUT5, OR8C1P, GPN2, TRPM1, LMAN1L, MPL, CLN6, ARHGAP39, NR1D1, RP11-347C12.12, PHC2, CFTRP1, NDUFA5P8, OR9H1, PES1, KLRG2, ZNF384, RMC1, GGTLC3, STRN4, PHB1P9,
OVGP1, HTR3C, SKOR1, SPATS2L, RP11-11N6.1, OR7E26P, UTP14A, CPO, RNF133, RP11-694I15.7, FAM90A2P, CMTM2, RFPL3S, ZNFX1, UNC93B1, MYD88, PLAC8L1, FBXO6, XBP1, CTC-260E6.9, GET4, ZC3H18, IFNA5, LRRC59, ACSM4

Transcription factor: TLX2 (T cell leukemia homeobox 2)
